Organism: Mus musculus
Source: Enrichr library Tabula Muris
Set type: marker genes of a cell type
Resource: https://tabula-muris.ds.czbiohub.org/

Genes (81):
Acer2, Adcy4, Arap3, Arhgap31, Arhgef15, Btnl9, Calcrl, Cd300lg, Cd38, Cd93, Cdh5, Clec14a, Clec1a, Col13a1, Cyp26b1, Cyyr1, Dysf, Ednrb, Egfl7, Emcn, Ephb4, Erg, Esm1, Fabp4, Fam167b,
Fgd5, Fli1, Flt1, Flt4, Fzd4, Gata2, Gbp4, Gimap4, Gimap5, Gimap6, Gpihbp1, Gpr4, Hecw2, Hoxd3, Hoxd8, Icam2, Id1, Ifi44, Igfbp3, Itga1, Kdr, Kif26a, Lama3, Ldb2, Lims2,
Mall, Mmrn2, Myct1, Parvb, Pcdh17, Pecam1, Plscr2, Plvap, Podxl, Rbp7, Ppp1r16b, Prex2, Prkch, Ptprb, Ramp3, Rasgrp3, Robo4, Rtp3, S1pr1, Slfn5, Sox17, Sox18, Sox7, Tcf15, Tek,
Thrsp, Thsd1, Tie1, Tmem204, Unc45b, Ushbp1

Set: Endothelial Cell Pancreas CL:0000115
